Organism: Mus musculus
Source: Gene Ontology annotations
Aspect: molecular function
Evidence codes: IEA electronic annotation; ISO sequence orthology

Genes annotated directly (4):
- St13 (suppression of tumorigenicity 13): enables, ISO
- Hsp90aa1 (heat shock protein 90, alpha (cytosolic), class A member 1): enables, ISO; IEA
- H1f4 (H1.4 linker histone, cluster member): enables, ISO; IEA
- Hsp90ab1 (heat shock protein 90 alpha (cytosolic), class B member 1): enables, ISO

GO term: dATP binding
Binding to dATP, deoxyadenosine triphosphate.
Identifier: GO:0032564
Parent terms: is a adenyl deoxyribonucleotide binding; is a anion binding
